Organism: Canis lupus familiaris
Source: Gene Ontology annotations
Aspect: biological process
Evidence codes: IEA electronic annotation; ISS sequence or structural similarity

Genes annotated directly (2):
- BLM (BLM RecQ like helicase): involved in, IEA
- RAD51 (RAD51 recombinase): involved in, ISS; IEA

GO term: cellular response to camptothecin
Any process that results in a change in state or activity of a cell (in terms of movement, secretion, enzyme production, gene expression, etc.) as a result of a camptothecin stimulus.
Identifier: GO:0072757
Synonyms: cellular response to CPT
Parent terms: is a cellular response to alkaloid; is a cellular response to alcohol; is a response to camptothecin
